Phenotype: cell cycle progression through the G2/M phase transition: arrested
Species: Saccharomyces cerevisiae S288C
Database: Saccharomyces Genome Database phenotype annotations
Description: Progression of cells from G2 phase to M phase of the mitotic cell cycle.
Child terms with annotated genes: cell cycle progression through the G2/M phase transition: arrested (4-aminofolic acid | sulfanilamide) (1)

Genes whose perturbation gives this phenotype (45):
- SKP1 (SCF ubiquitin ligase subunit SKP1): conditional, homozygous diploid, elevated temperature (37°C) PMID:8706132
- RHO1 (Rho family GTPase RHO1): conditional, homozygous diploid, elevated temperature (33°C), cells arrest at G2/M phase at 33 deg C but do not arrest in a cell cycle-specific manner at 37 deg C PMID:8195291
- SWI4 (SBF complex DNA-binding subunit SWI4): null, classical genetics, partial arrest at G2/M similar to treatment with myriocin; 40% more cells arrest after > one round o PMID:34062255
- CDC37 (Hsp90 co-chaperone CDC37): conditional, classical genetics, elevated temperature (37°C) | hydroxyurea block release, cells undergo first cycle arrest in G2/M phase as large-budded cells with a 2C DNA content after syn PMID:8885235
- POL3 (DNA-directed DNA polymerase delta POL3): conditional, classical genetics, YPD | restrictive (37°C) PMID:34009341
- STU1 (Stu1p): conditional, classical genetics, elevated temperature (37°C), 80% arrest as large-budded cells at 3hr; most contain a single mass of chromosomal DNA at the bud ne PMID:12058056
- ECO1 (Eco1p): conditional, classical genetics, elevated temperature (37°C), cells exhibit a large-budded terminal phenotype with 2N DNA content PMID:9990855
- TAF5 (chromatin modification protein): conditional, classical genetics, elevated temperature (37°C), large budded arrest (84% at 4 hours), with a single nucleus located near the bud neck and 2N DNA con PMID:8824595
- RSC6 (Rsc6p): repressible, classical genetics PMID:17542652
- UBC9 (E2 SUMO-conjugating protein UBC9): repressible, classical genetics, arrest as large-budded cells with a single nucleus, short spindle and replicated DNA PMID:7800043
- SHP1 (protein phosphatase regulator SHP1): null, classical genetics PMID:23418575
- RSC9 (Rsc9p): repressible, classical genetics PMID:17542652
- CDC31 (centrin): conditional, classical genetics, elevated temperature (37°C), large-budded cells with one nucleus and a monopolar spindle PMID:11156974
- SWC4 (Swc4p): repressible, classical genetics PMID:18212047
- RSC3 (Rsc3p): conditional, classical genetics, elevated temperature (38°C), arrest as either large budded (55%) cells with a 2N DNA content and single unmigrated nucleus or as  PMID:11336698; conditional, classical genetics, elevated temperature (38°C), arrest as either large budded (58%) cells with a 2N DNA content and single unmigrated nucleus or as  PMID:11336698; conditional, classical genetics, elevated temperature (38°C), arrest as either large budded (38%) cells with a 2N DNA content and single unmigrated nucleus or as  PMID:11336698; 1 more
- APC11 (anaphase promoting complex subunit 11): conditional, classical genetics, elevated temperature (37°C), arrest in G2/M as large-budded cells with short mitotic spindles PMID:10888670
- SPC110 (Spc110p): overexpression, classical genetics, overexpression of a C-toxic fragment results in a G2/M phase arrest with large-budded cells PMID:32374651
- LCD1 (Lcd1p): overexpression, classical genetics, UV irradiation (40 J/m2) | alpha-factor block release PMID:11707419; overexpression, classical genetics, UV irradiation (50 J/m2) | nocodazole block release PMID:11707419
- CMD1 (calmodulin): conditional, homozygous diploid, elevated temperature (37°C) PMID:8310294; conditional, homozygous diploid, elevated temperature (37°C) PMID:1469052
- RSC4 (Rsc4p): repressible, classical genetics PMID:17542652
- SFH1 (Sfh1p): conditional, classical genetics, restrictive temperature (37°C), ~ 86% of sfh1-1ts cells arrested as large-budded cells PMID:9154831; repressible, classical genetics, variable results; occasionally see G1-arrested cells PMID:17542652
- SGT1 (co-chaperone SGT1): conditional, classical genetics, elevated temperature (37°C), arrest is MAD2 dependent PMID:10445024
- RSC58 (Rsc58p): repressible, classical genetics, irreversible lethality associated with the arrest PMID:17542652
- RPT6 (proteasome regulatory particle base subunit RPT6): conditional, classical genetics, elevated temperature (37°C) PMID:8247132
- SCM3 (Scm3p): conditional, classical genetics, arrest as large budded cells, or dumbbells and dependent on the spindle checkpoint PMID:17548816
- ULP1 (SUMO protease ULP1): conditional, classical genetics, elevated temperature (37°C), majority of cells arrest with a single nucleus near the bud neck, and a short spindle; longer incuba PMID:10094048
- CEF1 (Cef1p): repressible, classical genetics, accumulation of round budded cells PMID:9632794
- CDC5 (polo kinase CDC5): repressible, classical genetics, arrest as large budded cells PMID:8321244
- RPT1 (proteasome regulatory particle base subunit RPT1): conditional, classical genetics, elevated temperature (37°C) PMID:8247132
- CDC28 (cyclin-dependent serine/threonine-protein kinase CDC28): conditional, classical genetics, asynchronous cells arrest with a G2/M DNA content and hyperpolarized buds when treated with 500 nM o PMID:11014197; conditional, classical genetics, elevated temperature (37°C), mutant arrests nuclear division if allowed to recover for less than 35 min. prior to temperature shi PMID:7045699; conditional, classical genetics, elevated temperature (36°C) PMID:1849457
- SRS2 (DNA helicase SRS2): reduction of function, heterozygous diploid PMID:27390022
- APC5 (anaphase promoting complex subunit 5): reduction of function, classical genetics PMID:12399376
- CDC4 (SCF ubiquitin ligase complex subunit CDC4): conditional, classical genetics, elevated temperature (37°C) PMID:10409741
- TCP1 (chaperonin-containing T-complex alpha subunit TCP1): conditional, classical genetics, elevated temperature (37°C), ~55% of large, budded cells, contain a single nuclear mass of replicated DNA located exclusively in  PMID:7908441
- RFC1 (replication factor C subunit 1): conditional, homozygous diploid, reduced temperature (14°C), arrest as large-budded cells prior to nuclear division PMID:8264593
- SYF1 (mRNA splicing protein SYF1): repressible, classical genetics, Cells arrest (87%) with a dumbbell-shaped morphology, and elongated buds after prolonged arrest; 85% PMID:11105756
- TEN1 (Ten1p): conditional, classical genetics, elevated temperature (37°C), dumb-bell shaped terminal arrest, with single nucleus near the neck, a short spindle and 2C DNA cont PMID:11230140
- RSC8 (Rsc8p): repressible, classical genetics, irreversible lethality associated with the arrest PMID:17542652
- DOC1 (anaphase promoting complex subunit DOC1): conditional, classical genetics, elevated temperature (37°C), cells display large-budded terminal phenotype with a single nucleus and short spindle PMID:9348530
- DUT1 (bifunctional dITP/dUTP diphosphatase): reduction of function, classical genetics, cells display large-budded terminal phenotype with a single nucleus at the bud neck; 32% of cells ar PMID:16617146
- TAF2 (transcription initiation factor TFIID subunit TAF2): conditional, classical genetics, elevated temperature (37°C), arrest as large budded cells, with a 2N DNA content PMID:8774886
- MMS22 (Mms22p): overexpression, classical genetics, upon recovery from DNA damage induced by MMS PMID:20174551
- CLF1 (Clf1p): repressible, classical genetics, Cells arrest (75-80%) as large-budded cells, with no bud elongation; 83% contain a 2C DNA content PMID:11105756
- HSP82 (Hsp90 family chaperone HSP82): unspecified, classical genetics, cells arrest in G2 with 2N DNA content PMID:17923092
- KAP95 (karyopherin beta): repressible, classical genetics, most cells (~80%) accumulate with a large bud, duplicated DNA, and a single nucleus; a minor yet sig PMID:20587033

Further genes annotated to more specific terms (1):
UNG1
